Gene list: hsa-miR-101-3p
Species: Homo sapiens
Database: Harmonizome dataset MiRTarBase microRNA Targets
Link: http://mirtarbase.mbc.nctu.edu.tw/php/detail.php?mirtid=MIRT000378
Set type: microRNA
Association: target gene-microRNA associations from low-throughput or high-throughput microRNA targeting studies
Measurement: association by data aggregation

Genes (172):
ABHD17C, ACVR2B, ADO, AEBP2, AFF4, AKAP11, AMMECR1L, ANKFY1, AP1G1, AP1S3, AP3M1, APP, ARAP2, ARID1A, ARID5B, ATM, ATP5F1B, ATXN1, BCL9, BIRC5, BLOC1S6, BTG2, C10orf88, C1orf52, CAPN2,
CBFA2T2, CBX4, CCDC125, CD46, CDC123, CDC7, CERK, CERS2, CHAMP1, CILK1, CTR9, DCTD, DDIT4, DIMT1, DNMT3A, DUSP1, E2F3, EED, ELAVL2, EZH2, FAM217B, FAR1, FBN2, FBXO11, FBXW7,
FMR1, FOS, FOXP4, FRMD6, FRS2, FZD6, GFPT2, GMEB2, GNB1, GPAM, HOXA9, INA, INO80D, ITPRID2, JCAD, JUN, KCNG3, KCTD14, KDM3B, KDM6B, KIF2C, KLF12, KLHL23, LBR, LCOR,
LIFR, LIN7C, LMNB1, LRCH2, LTN1, LYSMD3, LZIC, MAP2K1, MBNL2, MBTD1, MCL1, MEIS1, MFSD6, MKLN1, MKNK2, MMS22L, MNX1, MOB4, MORC3, MPPE1, MRGBP, MRPL42, MRPL44, MSH2, MT-CO2,
MTSS2, MYCN, MYO9A, NEK7, NOP2, NR2F2, NUFIP2, NUP42, OTUD4, PAFAH1B1, PHF3, PIP4K2A, PIP5K1C, PLAG1, POU2F1, PPP4R1, PRPF38B, PTGS2, QSER1, RAB11FIP1, RAB5A, RAB8B, RAC1, RANBP9, RARS2,
REEP5, RIOK2, RNF44, RPL7L1, RPS6KA5, RTN4, SACM1L, SAMTOR, SEPTIN11, SLC38A2, SLC7A2, SMARCD1, SOX9, SPAG1, SPATA2, SPIRE1, SREK1IP1, STAMBP, STMN1, SUB1, SUZ12, TBC1D12, TFAP4, TGFBR1, TGFBR3,
TGIF2, TMEM168, TMEM170B, TMEM192, TMTC3, TOR1AIP1, TRERF1, TSPAN12, UBE2B, UBE2D3, USP25, VAPA, VEGFA, VEZT, XIAP, XPO7, ZBTB21, ZCCHC2, ZFX, ZNF567, ZNF792, ZNF800
